Organism: Saccharomyces cerevisiae S288C
Source: Gene Ontology annotations
Aspect: molecular function
Evidence codes: EXP inferred from experiment; IBA biological aspect of ancestor; IDA direct assay; IEA electronic annotation; IMP mutant phenotype

Genes annotated directly (8):
- CPA1 (carbamoyl-phosphate synthase (glutamine-hydrolyzing) CPA1): enables, EXP PMID:206535; EXP PMID:206652; IEA
- HER2 (glutamyl-tRNA(Gln) amidotransferase subunit HER2): enables, IEA
- HIS7 (imidazoleglycerol-phosphate synthase): enables, IDA PMID:10733892; IEA
- QNS1 (glutamine-dependent NAD(+) synthetase): enables, IDA PMID:12771147; IMP PMID:12771147; IEA
- SNO1 (putative pyridoxal 5'-phosphate synthase): contributes to, IDA PMID:14764090; IBA | enables, IEA
- SNO2 (putative pyridoxal 5'-phosphate synthase): contributes to, IBA | enables, IEA
- SNO3 (putative pyridoxal 5'-phosphate synthase): contributes to, IBA | enables, IEA
- URA2 (bifunctional carbamoylphosphate synthetase/aspartate transcarbamylase): enables, IEA

GO term: glutaminase activity
Catalysis of the reaction: L-glutamine + H2O = L-glutamate + NH4+.
Identifier: GO:0004359
Parent terms: is a hydrolase activity, acting on carbon-nitrogen (but not peptide) bonds, in linear amides
